familial visceral amyloidosis
Homo sapiens, Harmonizome dataset DISEASES Text-mining Gene-Disease Association Evidence Scores

OMIM mapping confirmed by DO. [SN]. (Human Disease Ontology, DOID_0050636)

Set type: disease
Association: gene-disease associations from automated text-mining of biomedical literature
Measurement: association by text-mining

Genes (11):
LYZ APOA2 APOA1 IGHV3-30 GSN TTR MEFV IAPP TNFRSF1A LPA APP
